microRNA set: regulation of melanosome organization (GO:1903056)
Species: Rattus norvegicus
Database: miEAA, GO Annotations indirect mature

microRNAs (8):
rno-miR-141-3p, rno-miR-192-5p, rno-miR-200a-3p, rno-miR-200b-3p, rno-miR-200c-3p, rno-miR-215, rno-miR-429, rno-miR-9a-5p
